Transcription factor: Atf3 (activating transcription factor 3)
Organism: Mus musculus
Source: TFLink, small-scale evidence

Targets (11):
- Atf3 (activating transcription factor 3): chromatin immunoprecipitation assay, inferred by curator [GTRD, TRRUST]; PMID 27924024, 29087512, 22989952
- Ccnd1 (cyclin D1): chromatin immunoprecipitation assay, inferred by curator [GTRD, TRRUST]; PMID 11375399, 29087512, 27924024
- Fgf2 (fibroblast growth factor 2): chromatin immunoprecipitation assay, inferred by curator [GTRD, TRED]; PMID 27924024, 17202159
- Gcg (glucagon): inferred by curator [TRED]; PMID 17202159
- Gck (glucokinase): chromatin immunoprecipitation assay, inferred by curator [GTRD, TRRUST]; PMID 27924024, 29087512, 25074928
- Il12b (interleukin 12b): chromatin immunoprecipitation assay, inferred by curator [GTRD, TRRUST]; PMID 29087512, 27924024, 16688168
- Il6 (interleukin 6): chromatin immunoprecipitation assay, inferred by curator [GTRD, TRRUST]; PMID 29087512, 27924024, 16688168
- Pck1 (phosphoenolpyruvate carboxykinase 1, cytosolic): inferred by curator [TRED]; PMID 17202159
- Pdx1 (pancreatic and duodenal homeobox 1): chromatin immunoprecipitation assay, inferred by curator [GTRD, TRRUST]; PMID 21821004, 29087512, 27924024
- Sort1 (sortilin 1): chromatin immunoprecipitation assay, inferred by curator [GTRD, TRRUST]; PMID 27924024, 29087512, 22466652
- Tnfrsf10b (tumor necrosis factor receptor superfamily, member 10b): chromatin immunoprecipitation assay, inferred by curator [GTRD, TRRUST]; PMID 21927023, 29087512, 27924024
